bag of worms WBPhenotype:0000007
Caenorhabditis elegans, WormEnrichr library Phenotypes WormBase 2018

Set type: genes associated with a phenotype

Genes (61):
cbp-1 cdr-1 daf-1 daf-4 daf-7 daf-8 egl-13 egl-14 egl-15 egl-17 egl-18 egl-19 egl-2 egl-20 egl-23 egl-24 egl-26 egl-27 egl-28 egl-3 egl-30 egl-31 egl-32 egl-33 egl-34
egl-36 egl-37 egl-38 egl-5 egl-6 egl-7 egl-8 fcd-2 flr-5 ftt-2 gpla-1 her-1 hsf-1 ife-4 jun-1 lin-29 lin-7 mtm-3 ned-8 numr-1 ost-1 paqr-2 sbp-1 sdc-1 sel-12
shc-1 syd-2 ubc-12 ula-1 unc-16 unc-53 unc-54 unc-59 unc-85 unc-86 utx-1
